Gene list: 17150101-TableS1c
Species: Homo sapiens
Database: Harmonizome dataset GeneSigDB Published Gene Signatures
Study: PMID:17150101
Link: http://genesigdb.org/genesigdb/signaturedetail.jsp?signatureId=17150101-TableS1c
Set type: PubMedID
Association: gene-PubMedID associations by PubMedID of publication reporting gene signature
Measurement: association by data aggregation

Genes (108):
GAS1, CENPH, TACC3, MIR93, GBP1, GGH, CDKN3, CADM3, CKS1B, RAD51AP1, FOXM1, DUT, CCNB1, COL4A2, ZWINT, TIMELESS, PTTG1, CENPK, VRK1, BIRC5, CTNNAL1, RAD51, SPAG5, H2AZ2, TOPBP1,
PRC1, FANCL, H4C15, NCAPG2, SPARC, MIS18BP1, GCNT1, HELLS, CDK1, KIF15, GINS3, DTYMK, BUB1B, CENPF, RFC5, USP1, FN1, KIF23, CDC7, FANCD2, BRCA2, NRGN, CENPN, CCDC15, LRR1,
MCM2, UHRF1, RRM2, MCM8, SMC2, DBF4, RFC4, MAD2L1, ATAD5, KIF11, DHFR2, TYMS, HMGB2, COX15, RRM1, PLAT, TMTC1, FBN1, CCNA2, CDCA7, AXL, NUP107, RPA2, CDC45, CDC25C,
GNG11, BRCA1, PKMYT1, FIRRM, MIS18A, TPX2, SRGN, EMP3, BARD1, DNAJC9, UBE2T, CENPU, RACGAP1, CKS2, DKK1, KIF20B, RFC3, RPA3, PTTG2, DLGAP5, SMC3, COL12A1, FIGNL1, ASPM, PCLAF,
MELK, TK1, NCAPG, ATAD2, LOX, NUF2, CDC6, STMN1
